Organism: Homo sapiens
Source: LncTarD

Positively regulated targets (2):
- miR-200: Prostate cancer, cell invasion(-);cell migration(-); PMID 31545930
- TP53 (tumor protein p53): Laryngeal squamous cell carcinoma, ceRNA(miR-24), cell proliferation(+);cell migration(+);cell invasion(+); PMID 33235495

Negatively regulated targets (1):
- ZEB1 (zinc finger E-box binding homeobox 1): Prostate cancer, ceRNA(miR-200), cell invasion(+);cell migration(+); PMID 31545930

Regulator (lncRNA or gene): IUR
